Gene list: MYO5
Organism: Saccharomyces cerevisiae
Source: YeastEnrichr library PPI Hubs BioGRID 2018
Set type: interaction partners of the named gene

Genes (86):
- ACB1 (long-chain fatty acid transporter ACB1)
- ACC1 (acetyl-CoA carboxylase ACC1)
- ACT1 (actin)
- ANK1 (ankyrin repeat-containing protein ANK1)
- ARC15 (Arc15p)
- ARC18 (Arc18p)
- ARC19 (Arc19p)
- ARC35 (Arc35p)
- ARC40 (Arc40p)
- ARP2 (actin-related protein 2)
- ARP3 (actin-related protein 3)
- ATG3 (Atg3p)
- ATG9 (autophagy protein ATG9)
- BBC1 (Bbc1p)
- BCK1 (mitogen-activated protein kinase kinase kinase BCK1)
- BNI1 (formin BNI1)
- BNR1 (formin BNR1)
- BZZ1 (Bzz1p)
- CCR4 (CCR4-NOT core exoribonuclease subunit CCR4)
- CDC55 (protein phosphatase 2A regulatory subunit CDC55)
- CMD1 (calmodulin)
- EDC3 (Edc3p)
- EHT1 (medium-chain fatty acid ethyl ester synthase/esterase)
- GPM1 (phosphoglycerate mutase GPM1)
- HEK2 (Hek2p)
- HER1 (Her1p)
- HOF1 (formin-binding protein HOF1)
- HSE1 (ESCRT-0 subunit protein HSE1)
- HSV2 (phosphatidylinositol-3,5-bisphosphate binding protein HSV2)
- ISW1 (chromatin-remodeling ATPase ISW1)
- KRE6 (beta-glucan synthesis-associated protein KRE6)
- LAS17 (actin-binding protein LAS17)
- LSB3 (Lsb3p)
- MCK1 (serine/threonine/tyrosine protein kinase MCK1)
- MCM5 (MCM DNA helicase complex subunit MCM5)
- MCM6 (MCM DNA helicase complex subunit MCM6)
- MET1 (uroporphyrinogen-III C-methyltransferase)
- MET31 (Met31p)
- MID2 (Mid2p)
- MNT4 (putative alpha-1,3-mannosyltransferase)
- MTH1 (Mth1p)
- MYO3 (myosin 3)
- MYO5 (myosin 5)
- NAB2 (mRNA-binding protein NAB2)
- NUP133 (Nup133p)
- OSH2 (oxysterol-binding protein related protein OSH2)
- OSH3 (oxysterol-binding protein related protein OSH3)
- PAN1 (actin cytoskeleton-regulatory complex protein PAN1)
- PHO4 (phosphate-sensing transcription factor PHO4)
- PKH1 (serine/threonine protein kinase PKH1)
- PKH2 (serine/threonine protein kinase PKH2)
- PKH3 (protein kinase PKH3)
- PMP1 (proteolipid ATPase)
- PUF3 (mRNA-binding protein PUF3)
- PWP1 (rRNA-processing protein PWP1)
- ROX3 (Rox3p)
- RPN1 (proteasome regulatory particle base subunit RPN1)
- RPN11 (proteasome regulatory particle lid subunit RPN11)
- RPS0B (40S ribosomal protein uS2 RPS0B)
- RTT106 (Rtt106p)
- RVS167 (amphiphysin)
- SAP1 (putative AAA family ATPase SAP1)
- SCM3 (Scm3p)
- SCS2 (phosphatidylinositol-binding protein SCS2)
- SHE4 (She4p)
- SHO1 (osmosensor SHO1)
- SLA1 (cytoskeletal protein-binding protein SLA1)
- SRL1 (Srl1p)
- SSA1 (Hsp70 family ATPase SSA1)
- SSA2 (Hsp70 family chaperone SSA2)
- SSB1 (Hsp70 family ATPase SSB1)
- SSB2 (Hsp70 family ATPase SSB2)
- SSN8 (cyclin-dependent protein serine/threonine kinase regulator SSN8)
- STD1 (Std1p)
- SYP1 (Syp1p)
- TDH3 (glyceraldehyde-3-phosphate dehydrogenase (phosphorylating) TDH3)
- TIF4631 (translation initiation factor eIF4G)
- UBP7 (ubiquitin-specific protease UBP7)
- UNC45A
- VAM6 (Vam6p)
- VRP1 (Vrp1p)
- YGR210C (uncharacterized protein)
- YIL092W (uncharacterized protein)
- YPK2 (putative protein kinase YPK2)
- YSC84 (Ysc84p)
- ZDS2 (Zds2p)
